Organism: Homo sapiens
Source: Harmonizome dataset WikiPathways Pathways 2024
Set type: pathway
Association: protein-pathway associations from curated pathways
Measurement: association by literature curation

Genes (9):
- CD86 (CD86 molecule)
- CD14 (CD14 molecule)
- CD163 (CD163 molecule)
- CD74 (CD74 molecule)
- F3 (coagulation factor III, tissue factor)
- CD83 (CD83 molecule)
- CD68 (CD68 molecule)
- LYZ (lysozyme)
- RAC2 (Rac family small GTPase 2)

Set: Macrophage markers
Link: https://www.wikipathways.org/pathways/WP4146.html
